Organism: Homo sapiens
Source: miEAA, GO Annotations indirect mature

microRNAs (41):
hsa-miR-6757-3p hsa-miR-3176 hsa-miR-3925-5p hsa-miR-3927-3p hsa-miR-3117-5p hsa-miR-3121-5p hsa-miR-548s hsa-miR-4701-5p hsa-miR-4451 hsa-miR-6878-3p hsa-miR-221-5p hsa-miR-4757-5p hsa-miR-4755-3p hsa-miR-6843-3p hsa-miR-6724-5p hsa-miR-3124-3p hsa-miR-3663-5p hsa-miR-519d-5p hsa-miR-515-5p hsa-miR-4726-5p hsa-miR-6508-3p hsa-miR-519e-5p hsa-miR-588 hsa-miR-192-5p hsa-miR-5695
hsa-miR-514b-3p hsa-miR-3123 hsa-miR-6831-5p hsa-miR-3187-3p hsa-miR-6131 hsa-miR-8073 hsa-miR-4640-5p hsa-miR-6832-5p hsa-miR-3922-3p hsa-miR-4781-3p hsa-miR-6744-3p hsa-miR-6773-5p hsa-miR-6848-3p hsa-miR-215-5p hsa-miR-4435 hsa-miR-514a-3p

microRNA set: convergent extension (GO:0060026)
